mmu-miR-6361
Mus musculus, DIANA-TarBase v9

Targets supported by HITS-CLIP (36):
Adora2b, Kif5b, Erlin1, Ei24, Trabd, Glyr1, Actn4, Dennd1b, Rac1, Rps6ka1, Pja2, Asxl1, Rap1b, Cdc42se1, Gprin3, Prrc2a, Eif4g2, Pkp1, Slc25a25, Pdxk, Tlk2, Smc6, Nbr1, Wdr5, Atad1,
Atic, Gltp, Nefh, Slc2a3, Tspan14, Ptbp1, Rsf1, Lars2, Trp53inp1, Nsd3, Pvr
